Organism: Sulfolobus acidocaldarius DSM 639
Source: iModulonDB, dataset modulome
Method: independent component analysis of an RNA expression compendium
Expression variance explained: 0.71%

Member genes:
- Saci_0384 (SACI_RS01880): DUF2203 domain-containing protein [Function unknown]
- hmgA (SACI_RS06500): hydroxymethylglutaryl-CoA reductase (NADPH) [Lipid transport and metabolism]
- Saci_1360 (SACI_RS06505): Zn-ribbon domain-containing OB-fold protein [Defense mechanisms]
- acaB1 (SACI_RS06510): thiolase family protein [Lipid transport and metabolism]
- mvaS (SACI_RS06515): hydroxymethylglutaryl-CoA synthase [Lipid transport and metabolism]

iModulon: HMG-CoA iModulon
Category: Misc Metabolism
